regulation of epithelial cell proliferation involved in prostate gland development
Homo sapiens, Harmonizome dataset GO Biological Process Annotations

Any process that modulates the rate, frequency or extent of epithelial cell proliferation that contributes to the progression of the prostate gland over time. (Gene Ontology, GO_0060768)

Link: http://amigo.geneontology.org/amigo/term/GO:0060768
Set type: biological process
Association: gene-biological process associations from curated gene annotations
Measurement: association by literature curation

Genes (10):
- APC (APC regulator of Wnt signaling pathway)
- CDKN1B (cyclin dependent kinase inhibitor 1B)
- CTNNB1 (catenin beta 1)
- EAF2 (ELL associated factor 2)
- NKX3-1 (NK3 homeobox 1)
- NOTCH1 (notch receptor 1)
- SERPINF1 (serpin family F member 1)
- SHH (sonic hedgehog signaling molecule)
- STK11 (serine/threonine kinase 11)
- WDR77 (WD repeat domain 77)
